Kinase: PRKAA2 (protein kinase AMP-activated catalytic subunit alpha 2)
Species: Homo sapiens
Database: KEA3, PhosphoNetworks.rawKSI library
Content: substrates found on protein microarrays (PhosphoNetworks)

Substrates (94):
ACAP2, ACTL6B, ANKRD1, ANKS1A, ARHGAP20, ARID3A, ASAP3, BFAR, BMX, CAMKK1, CDK9, CENPS, COPS6, CRY1, CSDE1, CSRP1, CSRP3, CSTF2T, CTTN, DGCR8, DSE, EEF1D, EIF4A3, EIF4B, ERCC6L,
FGR, FIP1L1, GPBP1L1, HAGH, HCLS1, HIRIP3, HMGN3, JADE1, KCNIP1, KCNIP2, LAS1L, LIG1, LUZP1, MAGEA12, MAPK7, MAPK8, MCM2, MDM2, MDM4, MEIS2, MLX, MT-CO1, MYRF, NCOA4, NFATC4,
NIPBL, NOC2L, NOL7, NRIP2, PABPC1L2A, PAGE4, PBX2, PINX1, PLCD4, PLK1, POP7, PPP1R13L, PQBP1, PRKACA, PRKACB, PRKAR1A, PRNP, PSMA6, R3HDM2, RBM17, RBM46, RIPK3, RPS6KA2, RXRG, SFMBT1,
SMUG1, SNUPN, SRA1, SRRM3, SSBP4, SSX2, TBX20, TERF2IP, TRIM24, TSC22D4, UBXN1, UHMK1, XPA, ZAP70, ZBTB18, ZHX1, ZHX3, ZMYM3, ZYX
